microRNA set: 2700089E24Rik
Species: Mus musculus
Database: miEAA, miRTarBase mature

microRNAs (7):
- mmu-let-7b-5p
- mmu-miR-149-5p
- mmu-miR-24-3p
- mmu-miR-34b-5p
- mmu-miR-362-5p
- mmu-miR-425-5p
- mmu-miR-9-5p
